Phenotype: Elevated circulating luteinizing hormone level
Species: Homo sapiens
Database: Human Phenotype Ontology gene annotations
Description: An elevated concentration of luteinizing hormone in the blood.
Identifier: HP:0011969
Synonyms: Elevated LH level; Elevated luteinizing hormone; Increased circulating luteinizing hormone level
Parent terms: is a Increased circulating gonadotropin level; is a Abnormal circulating luteinizing hormone concentration

Genes with this phenotype in their diseases (47):
- AR (androgen receptor): Partial androgen insensitivity syndrome (ORPHA:90797, very frequent); androgen insensitivity syndrome (OMIM:300068); Complete androgen insensitivity syndrome (ORPHA:99429, very frequent)
- BMPR1B (bone morphogenetic protein receptor type 1B): acromesomelic dysplasia 3 (OMIM:609441, 1/1)
- C14orf39 (chromosome 14 open reading frame 39): premature ovarian failure 18 (OMIM:619203, 1/1)
- CLPP (caseinolytic mitochondrial matrix peptidase proteolytic subunit): Perrault syndrome 3 (OMIM:614129, 7/8)
- CYB5A (cytochrome b5 type A): 46,XY difference of sex development due to isolated 17,20-lyase deficiency (ORPHA:90796, very frequent); methemoglobinemia type 4 (OMIM:250790, 1/1)
- CYP11A1 (cytochrome P450 family 11 subfamily A member 1): 46,XY difference of sex development-adrenal insufficiency due to CYP11A1 deficiency (ORPHA:168558, frequent); Inherited isolated adrenal insufficiency due to partial CYP11A1 deficiency (ORPHA:289548, frequent)
- CYP17A1 (cytochrome P450 family 17 subfamily A member 1): 46,XY difference of sex development due to isolated 17,20-lyase deficiency (ORPHA:90796, very frequent); Congenital adrenal hyperplasia due to 17-alpha-hydroxylase deficiency (ORPHA:90793, frequent)
- DAP3 (death associated protein 3): Perrault syndrome 7 (OMIM:621101, 2/2)
- DHX37 (DEAH-box helicase 37): 46,XY sex reversal 11 (OMIM:273250); 46,XY partial gonadal dysgenesis (ORPHA:251510, very frequent)
- DIAPH2 (diaphanous related formin 2): premature ovarian failure 2A (OMIM:300511, 2/2)
- ESR2 (estrogen receptor 2): ovarian dysgenesis 8 (OMIM:618187, 1/1)
- FANCM (FA complementation group M): spermatogenic failure 28 (OMIM:618086, 2/3)
- FGD1 (FYVE, RhoGEF and PH domain containing 1): Aarskog-Scott syndrome, X-linked (OMIM:305400, 1/1)
- FIGLA (folliculogenesis specific bHLH transcription factor): premature ovarian failure 6 (OMIM:612310)
- FOXL2 (forkhead box L2): Blepharophimosis-ptosis-epicanthus inversus syndrome plus (ORPHA:572333, occasional)
- FSHB (follicle stimulating hormone subunit beta): hypogonadotropic hypogonadism 24 without anosmia (OMIM:229070, 2/2)
- GATA4 (GATA binding protein 4): 46,XY partial gonadal dysgenesis (ORPHA:251510, very frequent)
- GCNA (germ cell nuclear acidic peptidase): spermatogenic failure, X-linked, 4 (OMIM:301077, 1/7)
- GDF9 (growth differentiation factor 9): premature ovarian failure 14 (OMIM:618014, 1/1)
- HFM1 (helicase for meiosis 1): premature ovarian failure 9 (OMIM:615724, 3/3)
- HROB (homologous recombination factor with OB-fold): Ovarian Dysgenesis 11 (OMIM:620897, 2/2)
- KISS1R (KISS1 receptor): central precocious puberty 1 (OMIM:176400)
- MAP3K1 (mitogen-activated protein kinase kinase kinase 1): 46,XY partial gonadal dysgenesis (ORPHA:251510, very frequent)
- MCM8 (minichromosome maintenance 8 homologous recombination repair factor): premature ovarian failure 10 (OMIM:612885)
- MGA (MAX dimerization protein MGA): Premature Ovarian Failure 26 (OMIM:621065)
- MRPS22 (mitochondrial ribosomal protein S22): ovarian dysgenesis 7 (OMIM:618117, 3/4)
- MSH4 (mutS homolog 4): premature ovarian failure 20 (OMIM:619938, 2/2)
- NR0B1 (nuclear receptor subfamily 0 group B member 1): 46,XY partial gonadal dysgenesis (ORPHA:251510, very frequent)
- NR5A1 (nuclear receptor subfamily 5 group A member 1): premature ovarian failure 7 (OMIM:612964, 9/9); 46,XY sex reversal 3 (OMIM:612965, 3/3); 46,XY partial gonadal dysgenesis (ORPHA:251510, very frequent)
- NSMCE2 (NSE2 SUMO ligase component of SMC5/6 complex): Seckel syndrome 10 (OMIM:617253)
- POR (cytochrome p450 oxidoreductase): Congenital adrenal hyperplasia due to cytochrome P450 oxidoreductase deficiency (ORPHA:95699, occasional)
- PPP2R3C (protein phosphatase 2 regulatory subunit B''gamma): gonadal dysgenesis, dysmorphic facies, retinal dystrophy, and myopathy (OMIM:618419)
- PSMC3IP (PSMC3 interacting protein): ovarian dysgenesis 3 (OMIM:614324, 3/3)
- RBBP7 (RB binding protein 7, chromatin remodeling factor): X-linked spermatogenic failure 9 (OMIM:301137, 2/2)
- RBSN (rabenosyn, RAB effector): congenital myelofibrosis with anemia, neutropenia, developmental delay, and ocular abnormalities (OMIM:620939, 1/3)
- SOHLH1 (spermatogenesis and oogenesis specific basic helix-loop-helix 1): ovarian dysgenesis 5 (OMIM:617690, 4/4)
- SOX9 (SRY-box transcription factor 9): 46,XX sex reversal 2 (OMIM:278850, 2/2); 46,XY partial gonadal dysgenesis (ORPHA:251510, very frequent)
- SPIDR (scaffold protein involved in DNA repair): ovarian dysgenesis 9 (OMIM:619665, 3/3)
- SRY (sex determining region Y): 46,XY sex reversal 1 (OMIM:400044, 1/1); 46,XX sex reversal 1 (OMIM:400045); 46,XY partial gonadal dysgenesis (ORPHA:251510, very frequent)
- STAG3 (STAG3 cohesin complex component): premature ovarian failure 8 (OMIM:615723, 5/5)
- SYCP2L (synaptonemal complex protein 2 like): premature ovarian failure 24 (OMIM:620840, 1/2)
- VAMP7 (vesicle associated membrane protein 7): 46,XY partial gonadal dysgenesis (ORPHA:251510, very frequent)
- WT1 (WT1 transcription factor): 46,XY partial gonadal dysgenesis (ORPHA:251510, very frequent)
- WWOX (WW domain containing oxidoreductase): 46,XY partial gonadal dysgenesis (ORPHA:251510, very frequent)
- XRCC2 (X-ray repair cross complementing 2): premature ovarian failure 17 (OMIM:619146, 1/1)
- ZFPM2 (zinc finger protein, FOG family member 2): 46,XY partial gonadal dysgenesis (ORPHA:251510, very frequent)
- ZSWIM7 (zinc finger SWIM-type containing 7): ovarian dysgenesis 10 (OMIM:619834, 2/2)
